Organism: Homo sapiens
Source: ChEA3 tissue library, urinary
Content: genes co-expressed with the factor in samples of this tissue

Co-expressed genes (300):
ZNF528, ZNF808, MINDY2, ZNF610, ZNF160, ZNF28, ZNF836, ZNF439, ZNF611, ZNF415, BAZ2B, ZNF91, ZNF141, ZNF43, ZNF525, USP3, ZNF600, ZNF292, DTWD1, ZNF671, ZNF83, TSHZ2, RP11-1023L17.1, ZNF702P, TULP4,
ZNF280D, ZNF154, ZNF813, ZNF564, ZNF558, ZNF253, KRABD5, MLH3, ATOSA, ZNF441, ZNF708, RP11-255H23.2, ZNF468, ZNF626, ZBTB1, KATNBL1, ZNF433, SCAF11, ZNF493, ZNF321P, ZNF44, ZNF320, NAALADL2, FNTA, TAF1,
ZNF816, HMBOX1, ZNF846, CHD9, LONP2, RP11-22B10.3, KLHL24, ZNF542P, STX6, TMEM260, NOTCH2NLA, ZNF124, ZNF605, ZNF577, ZNF701, REL, SESTD1, INO80D, ZNF440, LPP, SDR42E1, ZNF69, TRIP11, RABGAP1L, CTD-2554C21.2,
RP11-123C21.2, PCMTD1, SNX13, GPATCH2L, PFN1P2, IPO5P1, TBL1XR1, RC3H1, ZNF254, ZNF586, ZNF717, ZNF785, ZNF606, ZKSCAN1, USP34, TAOK1, ZNF814, ZNF562, ZNF559-ZNF177, ZNF587B, SECISBP2L, FSIP2, SPPL2A, TBCK, NFAT5,
MAPK10, FOXP1, SPATA17, ZNF140, RRN3P3, ZNF417, ZNF699, EVI5, KIF28P, RP11-124L9.2, ZNF264, ARMCX4, ASH1L, MBD5, CREB1, ZNF426, TBX3, ZNF33A, ZBTB37, FER, ZNF561, ADAM10, TET2, BLTP1, RBMS1,
AVL9, CMYA5, RP11-705C15.2, ZNF616, USF3, GDAP2, ZNF551, DIP2C-AS1, NPAP1, FRYL, PBX1, AC002429.5, TANC2, ZNF93, TIGD1, SIDT1, ADAM20, ZNF552, AHR, FAM111A, ZNF772, EPC1, CHD2, CFAP44, RP11-453N18.1,
ZC3H6, BTBD7, B4GALNT2, ZNF252P, VPS13C, HLA-DQA1, ZNF790, ZNF682, TRIM13, ZNF544, DYNC1LI2, VPS13B, ZNF429, NSD3, TRIM17, HSD17B2, TMF1, CACNB2, GANC, ATAD2B, ZNF559, ARHGAP5, ZNF211, MTCYBP23, PIK3C3,
ZNF660, GSTO2, SPG11, MCTP2, PSMD10P1, ZNF277, EML6, ZNF555, L3MBTL1, SMIM8, ZNF257, ZNF662, ZNF480, AAK1, ZMYM2, AC006116.20, CCSER1, BRD10, MCPH1, RBM5, NBPF12, KMT2E, POU5F2, ZNF571, RUFY2,
HERC1, ZFP14, MAML3, CDIN1, ARID1B, MKLN1, QTMAN, SETMAR, EFCAB5, PCDHB13, INTU, MECOM, ZBED6, ZNF418, ZNF470, GABPB1, POGLUT1, ADCY10P1, ZNF799, ZMYM5, ELK4, ACVR2A, ZNF486, SKIL, SZT2,
ZNF442, RP11-420A21.1, ARID2, HOOK3, RP11-488L18.4, POLR1HASP, CTD-2331H12.8, BMPR2, ITSN2, RP11-33B1.1, ZNF37A, TTC6, ICA1, TPM3P9, PTEN, ADAM32, FRK, ZNF700, RP11-252A24.2, MAP4K3, ST8SIA1, FRY, FRG1HP, TMEM168, SERINC5,
RP11-507K12.1, RSKR, BNIP3P10, CYP19A1, TFPI, IRAG2, ARAP2, SOS1, ATL3, OMG, LRRN3, SMG1P1, ZNF776, RP11-454F8.2, CCDC90B, REST, BNIP3P25, RP11-332O19.2, RP5-1021I20.4, TP53INP1, NF1, RP11-925D8.1, AC024560.3, SCYL3, ZNF135,
BNIP3P26, RSPRY1, DDHD1, DNAJB14, ANKRD12, CERT1, AP000769.1, SYTL2, HSPE1P11, CTD-2062A1.2, CFLAR, NAIP, EFHC1, ZNF518A, NBPF1, APOL4, SMG1, TOGARAM1, GCNT4, NKTR, ZNF549, ZNF736, INSYN2A, ZNF506, EFCAB3

Transcription factor: ZNF880 (zinc finger protein 880)
